# 18487511-TableS1

Organism: Homo sapiens
Source: Harmonizome dataset GeneSigDB Published Gene Signatures
Set type: PubMedID
Association: gene-PubMedID associations by PubMedID of publication reporting gene signature
Measurement: association by data aggregation

Genes (88):
ACHE, ACKR1, ACVR1B, AHSP, AIF1, ALAD, ALAS2, ANK1, AQP1, AQP3, ARG1, ART4, BSG, CBX7, CD244, CD74, CTSG, CTSW, ELP1, EPB42, EPOR, ERMAP, FCER1A, FCGR2B, GABRA2,
GAD1, GYPA, H1-0, H1-10, H1-3, H1-4, H1-5, H2AC4, H2AC7, H2AC8, H2AJ, H2BC12, H2BC3, H2BC5, H2BC7, H3C12, H3C3, H4C1, H4C7, H4C8, H4C9, HBBP1, HBE1, HBG2, HBZP1,
HLA-DPA1, HLA-DPB1, HLA-DQB1, HLA-DRA, HLA-DRB1, HLA-DRB4, IFI16, IFITM1, IFITM3, IL18, IL18R1, IL1B, IL27RA, LAT, LST1, LTBR, MNDA, MPO, NBN, NCF4, NFE2, PAWR, PRG3, PSMB8, PTPRC,
RAB14, RAD21L1, RNASE6, RNF125, SERPING1, SLC4A2, SLC6A8, SLC6A9, SPN, SYK, TMOD1, TPSAB1, UROD

Study: PMID:18487511
Link: http://genesigdb.org/genesigdb/signaturedetail.jsp?signatureId=18487511-TableS1
